Organism: Caenorhabditis elegans
Source: WormBase phenotype annotations
Further genes annotated only to more specific terms: 732

Genes whose perturbation gives this phenotype (41):
- rib-2 (Exostosin-like-3 homolog): (allele) WBPaper00005733
- lag-2 (Protein lag-2): (allele) WBPaper00038400
- unc-73 (CRAL-TRIO domain-containing protein;DH domain-containing protein;Rho guanine nucleotide exchange factor 26;Triple functional domain protein): (allele) WB:WBVar00143616
- tba-9 (Tubulin alpha chain): (allele) WBPaper00036195
- cav-1 (Caveolin;Caveolin-1): (RNAi) WBPaper00030848
- unc-63 (Acetylcholine receptor subunit alpha-type unc-63): (allele) WB:WBVar00143040
- unc-37 (Transcription factor unc-37): (allele) WB:WBVar00143071
- gpb-1 (Guanine nucleotide-binding protein subunit beta-1;WD_REPEATS_REGION domain-containing protein): (allele) WB:WBVar00239155; (allele) WB:WBVar00239187
- clk-4: (allele) WBPaper00036073
- clk-9: (allele) WBPaper00036073
- C02C6.16: (allele) WBPaper00030848
- gar-2 (G-protein coupled receptors family 1 profile domain-containing protein;Muscarinic acetylcholine receptor gar-2): (allele) WBPaper00032008
- T09B4.2 (Torsin-1B): (allele) WBPaper00006537
- dop-3 (Dopamine receptor 3): (allele) WBPaper00041213
- clk-10: (allele) WBPaper00036073
- clk-3: (allele) WBPaper00036073
- osm-7 (uncharacterized protein): (allele) WBPaper00038400
- goa-1 (Guanine nucleotide-binding protein G(o) subunit alpha): (allele) WBPaper00004721
- unc-76 (MitMem_reg domain-containing protein;UNC-76): (allele) WB:WBVar00143591
- osm-11 (Notch ligand osm-11): (allele) WBPaper00038400
- glp-1 (glp-1/Notch intracellular domain): (allele) WBPaper00038400
- clk-5: (allele) WBPaper00036073
- unc-16 (JNK-interacting protein): (allele) WB:WBVar00142966
- cat-2 (Biopterin-dependent aromatic amino acid hydroxylase family profile domain-containing protein;Tyrosine 3-monooxygenase): (allele) WBPaper00041213
- unc-43 (Calcium/calmodulin-dependent protein kinase II association-domain domain-containing protein;Calcium/calmodulin-dependent protein kinase type II): (allele) WB:WBVar00143187
- unc-34 (VASP tetramerization domain-containing protein;VASP_tetra domain-containing protein;WH1 domain-containing protein): (allele) WB:WBVar00143110
- dyn-1 (Dynamin): (allele) WBPaper00030848
- clk-6: (allele) WBPaper00036073
- unc-9 (Innexin;Innexin unc-9): (allele) WB:WBVar00142960
- unc-10 (Rab-3-interacting molecule unc-10): (allele) WB:WBVar00142961
- clk-1 (NADPH-dependent 3-demethoxyubiquinone 3-hydroxylase, mitochondrial): (allele) WBPaper00036073
- scc-2 (Nipped-B-like protein scc-2): (allele) WBPaper00041213
- ser-1 (G-protein coupled receptors family 1 profile domain-containing protein): (RNAi) WBPaper00029150
- clk-7: (allele) WBPaper00036073
- egl-10 (Regulator of G-protein signaling egl-10): (allele) WBPaper00004721
- tpk-1 (thiamine pyrophosphokinase 1): (allele) WBPaper00036073
- C01G10.20: (allele) WB:WBVar00143591
- C25D7.19: (allele) WB:WBVar00143591
- unc-64 (Syntaxin-1A homolog): (allele) WBPaper00004721
- chn-1 (E3 ubiquitin-protein ligase CHIP): (allele) WBPaper00006537
- dgk-1 (Diacylglycerol kinase): (allele) WBPaper00004721

Phenotype: activity level variant
Any variation in the degree of movement compared to control animals.
Identifier: WBPhenotype:0000641
Parent terms: is a locomotion variant
Child terms with annotated genes: hyperactive (23); locomotion reduced (677); recovery from enhanced locomotion variant (3); roaming variant (216); dwelling variant (11); velocity of movement variant (308)
